# synaptic transmission, glycinergic

Organism: Sus scrofa
Source: Gene Ontology annotations
Aspect: biological process
Evidence codes: IBA biological aspect of ancestor; IEA electronic annotation

The vesicular release of glycine from a presynapse, across a chemical synapse, the subsequent activation of glycine receptors at the postsynapse of a target cell (neuron, muscle, or secretory cell) and the effects of this activation on the postsynaptic membrane potential and ionic composition of the postsynaptic cytosol. This process encompasses both spontaneous and evoked release of neurotransmitter and all parts of synaptic vesicle exocytosis. Evoked transmission starts with the arrival of an action potential at the presynapse.

Genes annotated directly (1):
- SLC6A5 (solute carrier family 6 member 5): involved in, IBA; IEA

Identifier: GO:0060012
Synonyms: glycinergic synaptic transmission
Parent terms: is a chemical synaptic transmission
